Organism: Homo sapiens
Source: Enrichr library DisGeNET
Set type: genes associated with a disease
Resource: https://www.disgenet.org

Genes (12):
AGA, FLNA, FLNB, IDUA, NFIA, PTCH1, PTCH2, RAI1, SNX14, SUFU, TBL1XR1, UBE2A

Set: Broad face
